Gene set: Leigh syndrome
Species: Homo sapiens
Database: Enrichr library Rare Diseases GeneRIF ARCHS4 Predictions
Set type: genes associated with a disease
Resource: https://www.ncbi.nlm.nih.gov/gene/about-generif

Genes (200):
ACAT1, AGBL2, AIMP2, APOBEC4, ATP5F1C, ATP5IF1, ATP5MC1, ATP5MF, ATP5PB, ATP5PF, ATP5PO, B9D1, BANF1, BCCIP, C11orf16, C1orf87, CACNG6, CAPSL, CCDC17, CCDC190, CCDC33, CCDC78, CD164L2, CDHR3, CDS1,
CETN2, CFAP100, CFAP157, CFAP43, CFAP45, CFAP46, CFAP52, CFAP57, CFAP65, CFAP70, CHCHD1, CHST9, CIAO2A, CIBAR2, CIMAP3, CIMIP1, CKS1B, CLXN, CNGA4, CNIH4, COA3, COA4, COX5B, COX6A1, CR392000.1,
CYB5A, CYCS, CYP2F1, CYP4B1, DAD1, DCDC2B, DNAAF1, DNAAF3, DNAH10, DNAH12, DNAH2, DNAH3, DNAH5, DNAH9, DNAI2, DRC3, DYNLL1, ECHS1, EEF1E1, EIF3I, ELOC, FAM216B, FAM81B, FOXJ1, GAS2L2,
GGCT, GMNN, GSTA1, GSTA2, H2AZ1, HAX1, HMGN3, HOATZ, HYDIN, LDLRAD1, LRRC23, LRRC46, LRRC71, LSM3, MDH1, MDH2, MGST1, MICOS10, MRPL11, MRPL13, MRPL14, MRPL20, MRPL21, MRPL22, MRPL27,
MRPL36, MRPL40, MRPL47, MRPL51, MRPS15, MRPS24, MRPS7, MS4A8, NDUFA8, NDUFA9, NDUFAB1, NDUFB3, NDUFB4, NDUFB6, NDUFB9, NDUFC1, NDUFC2, NDUFS5, NDUFV2, NHP2, NME1, NOP10, NWD1, PARK7, PDCD5,
PHB1, PIERCE1, PLEKHS1, POLR2H, POLR2I, POMP, PRDX1, PRDX3, PRDX4, PRDX5, PSMA2, PSMA3, PSMA4, PSMA5, PSMA7, PSMB1, PSMB2, PSMB5, PSMB6, PSMB7, RAN, ROPN1L, RP11-467J12.4, RPL26L1, RSPH1,
SAXO2, SCGB1A1, SDHB, SDHD, SKP1, SLC25A5, SLC44A4, SLIRP, SNRPA1, SNRPC, SNRPD2, SNRPD3, SNRPF, SNRPG, SNTN, SOD1, SPAG6, SPATA18, SPEF1, SSBP1, STOML2, STRA13, TEKT1, TIMM10, TIMM13,
TIMM23, TMEM14B, TMEM14C, TMEM231, TOMM22, TOMM5, TPPP3, TRMT112, TSPAN1, TTLL9, TUBA4B, TUBB4B, TXNDC17, UBE2T, UBXN10, UQCC2, UQCR10, UQCRC1, UQCRH, UQCRQ, VDAC2, VWA3B, WDR38, WFDC6, ZBBX
